microtubule cytoskeleton (GO:0015630)
Caenorhabditis elegans, WormEnrichr library GO Cellular Component AutoRIF Predicted zscore

Set type: genes predicted for the term from their co-expression with genes already linked to it

Genes (200):
ama-1, ani-1, apc-17, apr-1, arid-1, athp-1, atm-1, attf-3, B0511.12, bltp-2, bris-1, C01F1.6, C32D5.10, C50F2.2, cam-1, cbp-1, ccr-4, cdh-4, ceh-44, chd-7, cip-2A, citk-2, cls-3, cmtr-1, cnk-1,
cnt-2, coh-1, csk-1, D1044.6, daf-1, daf-19, daf-2, dcap-2, dgk-4, dhhc-8, dip-2, dock-11, dpy-21, dpy-28, efa-6, egl-27, emb-5, F41H10.3, F54C8.6, F56C9.10, fmil-1, fnip-2, fzr-1, gei-6, gei-8,
gex-3, gld-4, gogo-1, gsox-1, hcp-1, hecd-1, him-1, hmp-2, hmr-1, hpo-11, hrpu-1, icp-1, ing-3, isw-1, jmjd-2, K10C3.4, kin-4, lat-1, let-526, let-711, let-765, lex-1, lin-13, lin-36, lst-6,
M01B12.4, M03C11.3, M04F3.5, mab-20, maco-1, magi-1, magu-1, mask-1, mbk-2, mcd-1, mcm-2, mel-11, mel-28, mep-1, mig-38, mrck-1, mtm-3, nhl-2, nlr-1, npp-10, npp-14, npp-21, npp-3, npp-6, npp-7,
npp-8, nrps-1, par-3, par-4, phf-10, phkb-1, pis-1, plx-1, plx-2, pod-1, pole-1, ppm-1.D, pqe-1, pqn-20, pqn-41, pqn-59, pqn-65, pqn-87, prp-8, ptc-1, ptp-3, R04E5.8, rbc-2, rbm-26, rga-4,
rict-1, rig-4, rin-1, rpi-2, sam-10, sas-1, sax-2, sax-7, scc-1, scc-2, scc-3, set-16, set-26, set-9, sin-3, sinh-1, slmp-1, smc-3, smc-4, smk-1, snf-6, snrp-200, sop-3, spat-3, spc-1,
spk-1, src-1, srgp-1, ssl-1, sumv-1, sup-17, sur-2, T04C9.1, T24B8.7, T28B11.1, taf-2, taf-6.2, tam-1, ten-1, tlk-1, tmem-131, tol-1, top-2, trcs-2, tres-1, trpp-9, trr-1, tsct-2, ubr-5, unc-16,
unc-26, unc-34, unc-40, unc-71, vab-1, vps-15, vps-50, W04A8.6, W09G3.6, wnk-1, wve-1, xpo-1, Y39G10AR.11, Y48G1C.8, Y50D7A.8, Y53F4B.9, Y71G12B.13, Y75B8A.13, Y77E11A.7, Y79H2A.3, zfp-1, ZK524.4, ZK688.5, zoo-1, zyg-9
